# RNA-directed RNA polymerase complex (GO:0031379)

Organism: Caenorhabditis elegans
Source: WormEnrichr library Coexpression Predicted GO Cellular Component 2018
Set type: genes predicted for the term from their co-expression with genes already linked to it

Genes (200):
aak-1, acly-2, aka-1, alkb-8, ama-1, apc-1, apc-17, aspm-1, atl-1, atm-1, bmk-1, catp-6, cdk-11.1, cec-10, cep-1, chc-1, cid-1, cin-4, cku-70, clk-2, cmtr-1, cpb-3, cpsf-1, csr-1, cua-1,
cyld-1, dcaf-1, dcr-1, ddb-1, ddx-19, depd-5, deps-1, dhc-1, dis-3, disl-2, dna-2, dog-1, drh-3, drp-1, eel-1, efa-6, ego-1, emb-4, F25G6.9, F26F2.7, F44E7.4, F46F11.1, F52C6.3, F54B3.1, fbf-1,
fbf-2, fcd-2, fln-1, fzo-1, gcn-1, gcn-2, gla-3, glh-2, glh-3, glo-2, glp-1, gly-14, gmps-1, gon-4, gop-1, gro-1, hcp-1, him-1, him-17, him-6, hira-1, hrde-1, hsp-90, htp-3, iars-2,
imb-3, isw-1, K02F3.12, kin-18, klp-18, klp-19, let-363, let-711, let-716, let-765, letm-1, lex-1, lin-13, M116.5, marc-6, mars-1, mel-28, mes-3, met-2, mog-7, morc-1, mre-11, mrp-4, msh-2, msh-5,
mtm-1, mtr-4, mut-14, mut-7, natc-1, nfi-1, nfx-1, nmy-2, nop-1, npp-10, npp-15, npp-9, nrde-1, nrde-2, ntl-2.2, obr-4, ocrl-1, pad-1, par-4, parg-1, parn-1, parp-1, pgl-2, phka-1, pigg-1,
pik-1, plk-2, pold-1, pole-1, ppw-1, prde-1, prg-1, prp-8, psme-4, ptc-1, puf-8, R05D3.12, R06F6.8, rad-50, rad-54.L, rcor-1, rde-1, rga-3, rgr-1, rme-2, rme-8, rpb-2, rpc-1, rpn-2, rpoa-2,
rrf-3, rtel-1, sart-3, sas-1, scc-1, scc-2, scc-3, sdha-2, sel-5, sep-1, set-9, sin-3, smc-4, smc-5, smc-6, smg-1, smg-3, spd-5, srgp-1, such-1, sumv-1, T05H10.1, tbc-2, tftc-1, tim-1,
toe-1, top-3B, tra-2, trr-1, uba-1, ubr-4, ubr-5, ufd-3, usp28, utp-20, vars-1, vha-7, vps-16, vps-35, wago-1, wee-1.3, wrn-1, xpd-1, xpo-3, Y53C12B.1, Y54E10A.11, ythc-2, zim-3, znfx-1, zyg-9
